Organism: Homo sapiens
Source: ChEA3 tissue library, circulatory
Content: genes co-expressed with the factor in samples of this tissue

Co-expressed genes (300):
HS3ST4, SKOR2, ZFHX3, SP8, HOXC12, POU3F2, SSXP10, ONECUT2, RP11-792A8.3, FOXB2, KRT18P62, RP11-532F6.2, AP004289.2, SRMP2, ZIC5, SOX1, AC004945.1, CTD-2375G15.1, GAPDHP55, GHRL, CHCHD4P5, CSPG4, RP11-345I18.4, BNIP3P42, RP11-479F13.1,
RP11-193I22.2, RP11-767L7.1, FEZF2, TSEN15P2, RP11-177N22.2, GCNT1P3, TAS2R3, AF011889.5, REC114, RP11-115P21.1, CIAO2AP1, AC019070.1, CDHR5, RP11-723O4.6, RP1-102G20.4, ADCY8, GNG10P1, CRYBA1, BLID, SNAI3, DLEC1P1, CTD-3018O17.6, CTD-2547E10.6, RP11-316K19.3, TRPM5,
RP11-613M10.8, RP11-15J10.9, GPR21, ENPP7P6, PKD1, HSPE1P27, DBX1, OR10J4, PTPRN, RP11-162A12.3, ARGFX, FDPSP4, MEMO1P4, GMCL1P2, AC009274.6, GAPDHP42, SFR1P2, AC231657.1, RP11-211A18.2, KRT8P46, RP11-506H20.2, CTD-2542C24.3, MTATP6P19, TENM4, ZNF805,
RP11-27M5.1, TEX101, ZNF460, UBE2D3P2, RP11-357J22.1, AP000949.1, RAD51AP1P1, XXBAC-B33L19.15, ENSAP2, ZBTB32, RP11-632K21.7, USP17L7, AGRP, RP11-176H8.1, KNOP1P2, RP11-116K4.1, DCAF4L2, OGFOD1P1, CTD-2015B23.2, TPMTP2, RP11-1J11.1, RP11-296O14.2, RP11-299A16.1, CXXC4, EEF1E1-BLOC1S5,
KCNIP1, TSPAN7, AC104651.3, PRAMENP, SIAE, RBSN, EIF4A1P8, EPGN, PCDH7, RP11-49I11.3, RP11-465I4.3, NTS, HINT3, NTN3, BNIP3P40, RP11-486G15.1, PTGER4P3, RP11-235P11.1, FAM204CP, RP11-100G15.12, AC007312.3, SMIM5, KCNMA1, RP11-328C8.2, MTCO1P42,
LLPHP2, IFNE, LSM1P1, RP11-208G20.3, NOVA2, RP11-325E14.5, KRT17P8, KIF25, RP11-152F13.13, BNIP3P25, SNRPCP4, ADCY9, NBAS, MANBA, RP11-420B22.2, YBX1P7, ARMC9, RP11-467J12.3, RP11-497H16.8, FAT1, RP11-5N19.3, SNX25, LRRC37A15P, PNPLA5, RP11-797J4.1,
CPNE4, RP4-700A9.1, GOLGA3, BEND3P3, H2AC8, KLHL36, SUCNR1, PLEC, RP11-2J18.1, SAMD11P1, RP11-395C17.1, P2RX6, RP11-491H9.3, RP11-192M23.1, SCN2A, OR1F2P, AC005154.8, CTC-398G3.6, H4C6, RP11-170N16.2, H2BC7, SBF1, AC003989.4, DIP2C, CHRNB2,
SLC22A13, RP11-541M12.3, RPL7L1P9, NOTCH2, H3C12, NALCN, RP11-472I20.6, DDX18P5, SOD2P1, LIG3, RP11-403P17.5, H1-1, KRT18P12, CYP4A22, MOCOS, GCN1, TAS1R3, KRT8P4, H4C9, AC069368.3, RP5-1041C10.3, WDR7, HOXA13, RP11-578F21.13, TRPS1,
OGDH, TPRKBP2, IFT172, CTB-20D2.1, LRP1, IFNA1, ANKRD30BL, H2AC15, RTL1, RP11-167N24.3, HOXC11, PTPRS, MTMR4, ACAN, H3P26, ZSCAN20, AP004289.1, CLDN20, MAB21L2, CEP192, AC127070.1, ITPR1, AC018712.2, RP11-574F21.3, COX7A2P1,
SMG1P2, DOCK5, CSPG4P11, GSG1L, ELOA3P, UBE2CP1, RP11-169K17.2, MKRN5P, HSPD1P14, HOXD13, FRG2C, RP11-728K20.1, H2AC4, STUM, VPS50, LAMC2, NBEA, ST6GALNAC5, RP11-17P16.2, SUMO2P14, RP11-402L5.2, H1-5, TAS2R50, H1-3, OR13D3P,
SLC9A7, HMGN2P38, LAMB2, RP11-108M11.3, SOCS7, KLHL11, ENPP7P1, PHB1P13, INVS, H2AC21, YBX1P8, AC124312.1, YTHDF1P1, ABCB6, CA9, KLF7P1, GPR79P, SYDE2, PRR13P1, ACTG1P18, AF224669.3, RP11-460G11.2, H4C16, RP11-548K23.11, C8orf74,
CACNA1H, STXBP5L, DZIP1L, URB1, AC096949.1, SDCBPP2, HEMK1, LRFN5, H3C13, TBC1D19, ADCY6, RP11-411B10.4, SLC35F5, CLPB, H2AC11, AC006994.1, RP11-397P13.7, SPG11, HTR7, TANGO2, SARDH, TPTE2P5, PHB1P2, RP1-169K13.3, H2AC6

Transcription factor: POU3F3 (POU class 3 homeobox 3)
